fibroblast growth factor receptor binding
Xenopus tropicalis, Gene Ontology annotations

Binding to a fibroblast growth factor receptor (FGFR).

Identifier: GO:0005104
Synonyms: FGF receptor binding; FGFR binding
Parent terms: is a growth factor receptor binding
Child terms with annotated genes: type 1 fibroblast growth factor receptor binding (3); type 2 fibroblast growth factor receptor binding (2)
Aspect: molecular function
Evidence codes: IBA biological aspect of ancestor; IEA electronic annotation

Genes annotated directly (1):
- fgf19 (fibroblast growth factor 19): enables, IEA; IBA

Genes annotated directly: enables, IBA (15):
kl, LOC549936, frs3, fgf2, fgf5, frs2, fgf4, LOC105947943, fgf3, fgf22, fgf1, fgf9, fgf6, fgf20, fgf16

Further genes annotated to more specific terms (4):
fgf23.2, fgf23, fgf8, fgf10
